GO term: TORC1 signaling
Species: Aspergillus nidulans FGSC A4
Database: Gene Ontology annotations
Description: A series of intracellular molecular signals mediated by TORC1; TOR (target of rapamycin) in complex with at least Raptor (regulatory-associated protein of TOR), or orthologs of, and other signaling components.
Identifier: GO:0038202
Synonyms: TORC1 signal transduction
Parent terms: is a TOR signaling
Aspect: biological process
Evidence codes: IBA biological aspect of ancestor; IEA electronic annotation

Genes annotated directly (3):
- ANIA_04980 (AGC family serine/threonine-protein kinase): involved in, IBA; IEA
- ANIA_01335 (WD40 repeat domain-containing protein): involved in, IEA
- tor (phosphatidylinositol kinase-related protein kinase torA): involved in, IBA
